Organism: Mus musculus
Source: miEAA, GO Annotations indirect mature

microRNAs (3):
- mmu-miR-1905
- mmu-miR-1949
- mmu-miR-669f-3p

microRNA set: tRNA (guanine-N2-)-methyltransferase activity (GO:0004809)
